Set: val
Species: Homo sapiens
Database: Harmonizome dataset GeneRIF Biological Term Annotations
Set type: biological term
Association: gene-biological term associations from literature-supported statements describing functions of genes
Measurement: association by literature curation

Genes (53):
SLC6A3, UCP2, TTR, LRP5, RHOA, F7, PTGS2, TP53, GSTP1, CHRNB4, RHOB, CSF1R, COL1A1, RHOC, MICA, DLG2, MTHFR, CCND1, GSTM1, CHRNA3, NR3C2, PRNP, HBB, MAOA, KRAS,
PLA2G7, JAK2, CHRNA5, GSK3B, SERPING1, SOD3, CYP1A1, IRF6, ISG15, COL2A1, DRD4, TNFRSF11B, ITGB2, GSTT1, CYBB, SOD2, DRD2, APOE, ERBB2, AKAP10, PSEN2, COMT, SET, PRODH, CYP2E1,
MYL4, BDNF, CYP2D6
